# congenital limbs-face contractures-hypotonia-developmental delay syndrome

Organism: Drosophila melanogaster
Source: Alliance of Genome Resources disease annotations
Evidence codes: IEA electronic annotation

A syndrome that is characterized by congenital contractures of the limbs and face, resulting in characteristic facial features, hypotonia, and variable degrees of developmental delay and that has material basis in heterozygous mutation in the NALCN gene on chromosome 13q33.

Associated genes (1):
- na (narrow abdomen): implicated via orthology, IEA based on NALCN (Hsa), unc-77 (Cel)

Identifier: DOID:0081048
Synonyms: CLIFAHDD; CLIFAHDD syndrome; congenital contractures of the limbs and face, hypotonia, and developmental delay
Parent terms: is a autosomal dominant disease; is a autosomal recessive disease; is a syndrome; is a Muscle Hypotonia; is a Congenital Limb Deformities; is a Contracture; is a Developmental Disabilities; is a Craniofacial Abnormalities
